Gene list: cellular response to retinoic acid
Species: Homo sapiens
Database: Harmonizome dataset GO Biological Process Annotations 2015
Description: Any process that results in a change in state or activity of a cell (in terms of movement, secretion, enzyme production, gene expression, etc.) as a result of a retinoic acid stimulus. (Gene Ontology, GO_0071300)
Link: http://amigo.geneontology.org/amigo/term/GO:0071300
Set type: biological process

Genes (62):
- WNT5A (Wnt family member 5A)
- CYP26A1 (cytochrome P450 family 26 subfamily A member 1)
- RXRB (retinoid X receptor beta)
- PTK7 (protein tyrosine kinase 7 (inactive))
- NDUFA13 (NADH:ubiquinone oxidoreductase subunit A13)
- OGT (O-linked N-acetylglucosamine (GlcNAc) transferase)
- BRINP2 (BMP/retinoic acid inducible neural specific 2)
- SOX9 (SRY-box transcription factor 9)
- TBX1 (T-box transcription factor 1)
- PTK6 (protein tyrosine kinase 6)
- WNT10B (Wnt family member 10B)
- LYN (LYN proto-oncogene, Src family tyrosine kinase)
- HTRA2 (HtrA serine peptidase 2)
- FZD4 (frizzled class receptor 4)
- HOXA2 (homeobox A2)
- PTK2B (protein tyrosine kinase 2 beta)
- KRT13 (keratin 13)
- RARA (retinoic acid receptor alpha)
- CYP26B1 (cytochrome P450 family 26 subfamily B member 1)
- SETX (senataxin)
- ZNF35 (zinc finger protein 35)
- WNT9A (Wnt family member 9A)
- FZD10 (frizzled class receptor 10)
- WNT8B (Wnt family member 8B)
- NTRK3 (neurotrophic receptor tyrosine kinase 3)
- ABL2 (ABL proto-oncogene 2, non-receptor tyrosine kinase)
- TNC (tenascin C)
- WNT6 (Wnt family member 6)
- ALDH1A2 (aldehyde dehydrogenase 1 family member A2)
- WNT3A (Wnt family member 3A)
- PAX2 (paired box 2)
- RET (ret proto-oncogene)
- LTK (leukocyte receptor tyrosine kinase)
- AQP1 (aquaporin 1 (Colton blood group))
- ABCA1 (ATP binding cassette subfamily A member 1)
- EPHA3 (EPH receptor A3)
- SERPINF1 (serpin family F member 1)
- COL1A1 (collagen type I alpha 1 chain)
- SLC6A4 (solute carrier family 6 member 4)
- ADNP2 (ADNP homeobox 2)
- ADD1 (adducin 1)
- BRINP3 (BMP/retinoic acid inducible neural specific 3)
- FZD7 (frizzled class receptor 7)
- STRA8 (stimulated by retinoic acid 8)
- PPARG (peroxisome proliferator activated receptor gamma)
- OSR1 (odd-skipped related transcription factor 1)
- WNT7B (Wnt family member 7B)
- WNT9B (Wnt family member 9B)
- WNT2 (Wnt family member 2)
- WNT3 (Wnt family member 3)
- BRINP1 (BMP/retinoic acid inducible neural specific 1)
- LEP (leptin)
- CCL2 (C-C motif chemokine ligand 2)
- RARG (retinoic acid receptor gamma)
- PHC1 (polyhomeotic homolog 1)
- TESC (tescalcin)
- TWF2 (twinfilin actin binding protein 2)
- WNT11 (Wnt family member 11)
- KMT2E (lysine methyltransferase 2E (inactive))
- WNT5B (Wnt family member 5B)
- HOXA1 (homeobox A1)
- SNW1 (SNW domain containing 1)
